Autosomal recessive axonal neuropathy with neuromyotonia
Homo sapiens, Orphanet rare diseases and associated genes

A rare peripheral neuropathy characterized by slowly progressive axonal, motor greater than sensory, polyneuropathy combined with neuromytonia (including spontaneous muscular activity at rest (myokymia), impaired muscle relaxation (pseudomyotonia), and contractures of hands and feet) and neuromyotonic or myokymic discharges on needle EMG. It presents with distal lower limb weakness with gait impairment, muscle stiffness, fasciculations and cramps in hands and legs worsened by cold, decreased to absent tendon reflexes, intrinsic hand muscle atrophy and, variably, mild distal sensory impairment.

Identifier: ORPHA:324442
Parent terms: is a Autosomal recessive axonal hereditary motor and sensory neuropathy

Associated genes (1):
- HINT1 (histidine triad nucleotide binding protein 1): disease-causing germline mutation(s) (loss of function), PMID:22961002
